# GATA6

Organism: Homo sapiens
Source: Harmonizome dataset JASPAR Predicted Human Transcription Factor Targets 2025
Set type: transcription factor
Association: target gene-transcription factor associations predicted using known transcription factor binding site motifs
Measurement: association by computational motif search

GATA binding protein 6. This gene is a member of a small family of zinc finger transcription factors that play an important role in the regulation of cellular differentiation and organogenesis during vertebrate development. This gene is expressed during early embryogenesis and localizes to endo- and mesodermally derived cells during later embryogenesis and thereby plays an important role in gut, lung, and heart development. Mutations in this gene are associated with several congenital defects. [provided by RefSeq, Mar 2012] (NCBI Entrez Gene Database, 2627)

Genes (1908):
H4C15, EBI3, GPHRA, NPIPA8, CLEC1B, PNKD, AMBN, NT5C1B-RDH14, CD28, ASB8, SPINT4, NNMT, HINT1, UTP25, LRTM3, SIRPA, TRIML2, PRPS1L1, NR5A2, ANGPTL5, OR4N5, CD163L1, IQCF6, OR1N2, NT5DC3,
IRAG2, ZNF534, OR2D3, DDX60L, MAGT1, SAMM50, ABRACL, FLG, DEFB119, UBE2E3, AKR1B15, MIURF, DEFB110, COPS2, PRB3, HEPACAM2, FRS2, TANK, OR14I1, LCE1F, RGS18, RIOK3, RGPD1, PCDHA6, ZNF493,
OR12D2, ART3, CD40LG, PPP1R3A, OR10G4, LY6G6F, STON1-GTF2A1L, GRID2, DEFB130A, DEFB130B, OR4F3, EEF1AKMT3, MBNL1, KRT222, AGTR1, EVI2A, FCRLB, RUSF1, AKR1E2, CXCL10, DEFB114, CATSPER3, GPR52, HHLA1, IL18,
EGF, NUF2, TSC22D3, MGAT4C, COX15, ZBTB9, SPX, CKMT1A, CKMT1B, TMPRSS15, CLEC7A, PDHX, TAS2R1, SLC39A13-AS1, NXPE1, MEP1A, ARHGEF7, EFCAB7, TECRL, ESR1, ZNF583, BATF, RPS6KA6, ATP12A, CSRP1,
MYL7, OR2T2, IL20, ATL1, TDO2, CBY2, KCNK2, RNF138, CXCL8, IL36B, CSPG5, ZNF761, PRPF38B, DEFB129, NTNG2, UCK2, TMCO1, FCRL4, OR8I2, BTNL8, DEFB112, NDRG1, BMP6, GPR85, EXOSC7,
DGCR6L, TNFRSF19, TNFSF8, KRCC1, CT45A1, FBLL1, NR2F1, ADAD2, APOA2, CHRM3, ZNF528, VDAC2, USP1, EXOC6, SEMA3C, SLC18A1, ATAD1, HAVCR2, CD200R1L, GLMN, OR4C11, SPARCL1, DPYD, ANKFN1, TRPA1,
OR11H7, OR4C16, SP8, LYRM9, GPC5, EOLA1, KEAP1, ZBTB45, ZNF525, SMAP2, SWT1, OR52J3, WFDC2, VSIG2, FBXW10, TUSC3, OR10K2, RASL11A, ANXA1, NKAIN3, MT1F, CDH11, APOOL, FOXL1, PRKD1,
CCR5AS, OR10AG1, IGFL2, WDR88, OR5AR1, EFCAB3, ALDH6A1, CDK7, MYBPC1, CEACAM1, SULT2A1, ZFC3H1, KRTAP19-5, SDC2, HBS1L, EYS, KLHL28, PPIL3, PLA2G5, CLEC2A, GLYATL2, USP17L12, FCGR2A, VPS72, EPCIP,
C1QTNF9, PIH1D2, NKAPD1, ENTHD1, NAXE, LAMP2, OR6C74, OR4M2B, CD163, ZNF710, TREML1, GSTO1, CSRP3, TXNDC9, KRTAP19-6, PNN, MUC4, SSC4D, TCEAL7, AKR1C4, TAS2R60, LHPP, AGAP4, SPRR2A, TAAR2,
GPR18, OR4C13, OR5A2, CFH, DUSP19, PLCL2, SLITRK6, MICA, RNF180, ADH6, KRTAP4-1, OR6Y1, MOGAT3, GHRH, DLC1, OR2T11, OR2L13, FBXO28, LEKR1, ATP6V1G3, USP18, OR2T1, OR4L1, SRPK2, ALG10B,
WWOX, ALG9, OOSP4B, CCDC91, ADAM2, LAMA4, PROZ, AKR1C1, PCDHGA3, CYP11B1, CYP3A7-CYP3A51P, PDZD2, PINK1, RMND1, RBAK-RBAKDN, ANK2, ZAN, CFAP73, MYOM2, HMCN1, CACNA1D, ABCB1, TECTB, ELF3, AATF,
AREG, OR14C36, PFKP, RALGAPB, MT3, CUL5, C1QTNF7, TRIM39-RPP21, SPINK5, UTP15, BMP10, CTNNA2, MCHR2, CYTIP, TNIP3, PNLIPRP1, RIBC1, OR1J4, GAGE12C, GAGE1, GAGE13, GAGE12H, GAGE12J, GAGE12D, GAGE12E,
GAGE12F, GAGE12G, GAGE2E, GAGE2A, BMPER, PCDHGA4, ITK, THBS2, CECR2, TNFSF10, OR5H6, PDZK1, GATA4, CCNB1IP1, CTSC, MPV17, ST6GALNAC5, AASS, OR9K2, PSMD7, PRDX5, CALHM5, ABCB4, VAMP7, BTBD3,
PRSS55, SPANXN3, WDR7, OPRM1, CACNG8, SLC2A2, FIGN, PLPPR3, OR52W1, PTGS1, RIGI, DCT, PHF20L1, COL15A1, TSGA13, SP6, P2RY14, NMS, DNAJC13, JUN, HDAC6, SERPINA9, GPR87, OR5K1, DRD2,
SLCO2A1, BCAN, NELFCD, SPRR5, TERB2, ZNF846, AADACL4, PTGS2, DDX39B, GDF11, CPT2, SLC26A7, OR6N1, ZNF410, KRTAP2-3, CLPSL2, ZMAT2, OR1L3, SPRR2G, GPD1, HECTD2, DUSP13B, OR8U1, SLC5A12, OR5L2,
TMEM140, REG4, XIAP, OR5B3, MRGPRX2, OR5M1, GABRG2, KIR2DL4, PHACTR1, OR2A5, CAPSL, FAH, ITIH6, TMEM144, CCT8, DEFB123, MS4A2, DAPL1, EML4, SLAMF6, AHSP, SMAD9, SMCP, THEMIS, DEFB121,
BTN3A3, RPL7L1, OR10A7, VPS45, TNFRSF17, CPQ, HNRNPCL4, ITGBL1, ENPEP, SYT1, EED, DNAAF3, NPIPB12, SLC9A4, QTRT2, FNDC5, COL14A1, LRGUK, LRRC19, GORAB, SLU7, PTTG1, CPO, RPUSD2, AIF1,
HYCC2, DVL2, LY6G6F-LY6G6D, CKAP4, ZNF491, NFATC4, USP44, SCYGR4, ARL13B, PM20D1, OR52P1, AURKB, BICD1, NAALADL2, PRR27, SELE, USP17L21, USP17L19, USP17L17, USP17L18, TRAF1, BABAM2, RTL9, LOXL2, OR9Q2,
ERCC8, CXCL9, OR10A2, SPNS1, ZWILCH, NAMPT, SH3BGRL, HMGN5, ABCB5, PLAC8, LIPJ, ZNF793, KANSL3, FER1L5, RRAD, MROH9, RADX, SH3RF2, CYLC1, BLTP1, LRIG3, TTC36, COL28A1, DTWD1, FAM227B,
OR1K1, DHDDS, OR5P3, G6PC2, CDH26, CLIC2, TLK1, EIF4ENIF1, PPBP, OTOR, CIMIP7, FGA, KCNMB3, GKN1, MYH13, TIPE2, TNFAIP8L2-SCNM1, OR4C45, PPM1A, SMR3A, TSPAN19, LRRIQ1, COL19A1, TMEM106C, DSCAM,
LDAF1, SLC4A5, TRMU, KDM8, SLC14A2, RAB2B, WDR11, OR52E1, CRLS1, TIGD1, FGG, OR2AG1, C1GALT1C1L, PGC, NAA16, KDM4F, H1-7, SULF1, SLCO6A1, CNDP1, TEX47, TGIF2, RSL24D1, ABI2, RCC1,
DAZ2, DAZ4, PSMC2, RHOBTB3, FPR1, OR6C1, SPATS2L, DCAF8L2, OR51B6, PCDHB1, TRIM61, OR4C12, MS4A4E, LYZL4, GBA3, KRT13, CCDC126, MOGAT2, MIX23, MRPS35, NEK7, OR2A7, OC90, KEL, DEFB132,
HAO1, JARID2, GRM6, TOX4, GPR21, KLRB1, KRT25, PCDHGA2, SELENOT, HLA-DQB2, CLEC12B, PPIAL4E, RORB, BPNT1, CELA3A, OR6C68, PCYT1B, GSTA2, MFAP5, THSD1, RIPOR2, UNC45A, REG3A, OR2T5, DCAF7,
FOS, MYOG, CTSS, TYW2, AZGP1, NDUFC2, LCE1E, EFCAB12, SEMA6C, CD3E, CYP2U1, GNG11, HPCAL1, SERINC2, RBMXL3, RCOR3, TFEC, RHOJ, RRS1, LDHD, GJA5, PEDS1, ZNF202, TRIM26, OR4C5,
CSMD3, ADAM18, FUT8, OR6C75, ROBO4, RUBCNL, IL38, FRY, SCG2, NDUFA2, ARFGEF2, CLK4, KLHL41, CDH19, SETD1A, DEFB134, PDE4C, SIRPB1, LINC02210-CRHR1, RYR1, LY6S-AS1, ECT2, CWC27, CD1E, TMPRSS11D,
OR4C3, GJB3, SRP9, OR2C3, CEBPZ, SORBS3, USP17L1, SULT1A3, PPP1R16B, MKLN1, H4C7, PHF1, TPH1, PYDC5, IMPG1, NIF3L1, GMNN, ACE2, AGXT, CASP4, KLC3, IL21R, PRSS37, DDI2, CCDC169-SOHLH2,
LGALS3, PAMR1, FPGT-TNNI3K, IQGAP2, PDE1C, SMR3B, PNLIP, OR4K13, MOV10, SGCB, SRXN1, USP30, TLCD4, CACNA1E, TPBG, CMTM8, SCAND1, OR4C6, LEAP2, TAC4, OR3A1, ZNF227, ZNF850, FAM13B, GABRP,
SPAM1, USP7, H3C7, TUBAL3, OR4A15, SPINK7, SOX17, MMRN1, ERMN, SLC26A3, EXOSC5, MRGPRX4, NLRP4, PICALM, GABRA1, NOC3L, ASB15, PSG8, ANGPT2, SLC8A1, CCDC167, ICE1, PIGU, RNF10, LCE1C,
ALDH1A1, OR5K2, TMEM202, ABCA8, DGKB, RNF2, ANKRD54, RAD52, ERC1, MRPS15, OR2A2, ZBTB38, ACAD8, PLPP6, HSFY1, PMEL, GBP7, SLC10A6, PBOV1, ZDHHC22, GIMAP6, FAM9B, NOL6, OSBPL10, OR2Z1,
KIF2B, GJA8, ZNF260, OR6N2, IL23R, ARR3, ZBBX, KCNK7, LRRN4, RTN4, CCDC54, MRPL37, PIN4, PSMB2, SPRR2F, MYH14, CXXC1, ADGRF1, HAVCR1, MOCOS, TLR7, IL13RA1, OR4K2, FUT4, PIWIL4,
CXCL13, DEFB131A, SMCO2, SCN2A, EIF3L, ATXN7, THOC7, CD86, DYNLT5, FRK, CD247, MYOZ2, LCE3B, LRRC43, ANKRD66, OR52I2, CBFB, FABP2, MYO1H, ABCB7, MSH6, SLC6A14, C1QTNF1, NANOGNB, RAB37,
GCNA, ESD, PRRG4, HTR2B, CCL27, MROH7, PCDH9, CYBRD1, UBE4A, METAP1, ERC2, RPA3, NMD3, ADAM23, AQP7, KRTAP10-11, RHOBTB1, FKBP3, TEX264, TBL1XR1, CD207, PPP2R2B, CYP2S1, TAS2R42, ZPLD1,
SMPDL3A, ACSM6, HYAL4, OR5M11, GRXCR2, NUDT7, ZNF28, CPAMD8, IAH1, CPA2, PSMA6, OR6Q1, DGKD, SAA2, LMBR1L, FCER1A, PKLR, NEU4, ALG5, MAPK15, STRIT1, SLC15A2, SEC23A, APOL2, DRP2,
EPB42, PARM1, SLC34A2, HPX, PLEKHM3, PEX7, MRPS14, GNAO1, PEX19, BUB1B-PAK6, PFDN1, ZNF662, CNKSR2, GCSAML, GABRR2, ZNF160, WNK1, BOD1L1, HPSE2, DDHD2, LRP2, FTSJ3, OR10A3, OR2T6, RPS20,
SPANXN5, RTRAF, CCDC125, CYP3A4, CNEP1R1, KRT23, CDK5RAP3, HTRA4, GSN, TERF2IP, ITGA2B, ZNF852, CMKLR2, GUCA1C, ANKRD37, AGBL3, NAA35, MCM8, GABPA, MAT1A, COLEC10, FMO4, NREP, CCDC38, HIRA,
REG1B, EPDR1, SPATA9, NPL, GUCY1A1, ATF7, KDSR-DT, MDM4, CIMAP3, PDE8B, TRIM64C, DLGAP3, TMEM106B, PLS1, RNF141, MIER1, DNAI4, STON1, RGPD8, TMED9, HNRNPUL1, MRPS27, OR6C65, PKD1L3, PTCHD4,
OAZ3, ZNF365, ZNF526, TACR3, GNAT3, GSG1, FCGR3B, LOC124905743, FASN, CMSS1, IL36RN, HTN1, HTN3, AQP10, SETMAR, LGALS14, CDPF1, SREK1, FGF13, SOD3, PCDHB16, LRIT3, BEST4, PIR, GNG2,
ETV5, TCF20, LCE4A, CRHBP, NUBPL, MED4, CPHXL2, TMEM191B, SGCD, LRRC69, RESF1, FSHR, HEATR1, MDFIC2, EXOSC8, ADGRL2, SMIM9, ICOS, RAB29, CHRNA6, AP5M1, AHR, AQP9, TBC1D21, FAM43A,
OR3A3, PROS1, RTN3, POLR2C, SLCO4A1, FAM50A, YPEL4, CEBPE, KRT28, LLGL2, CNTF, BRWD1, B4GALNT3, GUCA1ANB-GUCA1A, ZFP2, FARP1, OR51F2, MAP3K20, NEK11, SAMD7, SLTM, ITGB6, SPANXN2, MTFR1L, MYL3,
CST9L, OR2T7, TMED3, RD3, CD200R1, ATXN2L, GDF3, HEY2, MLH3, SFPQ, MDH1, AKR1C8, PFKFB2, UGT2A1, OR8U3, RNASEK, LRRC18, FUS, MRLN, ACKR3, CLIC6, DNAJC7, INPP4A, LAMP3, SLCO1C1,
HCST, WSCD1, TMPRSS4, GPN1, TBX19, DEFB103B, AZIN2, ESPL1, PCNT, KANSL2, PTPMT1, SKIC3, IL33R, IL18R1, PASD1, CTTN, C4B, C4A, TLN2, LTBP4, SAXO4, H2AC11, S100Z, FABP4, ADAM28,
HPGDS, TEX35, FRMD6, GDAP1L1, EBLN1, KRTAP2-2, PGM5, GABRQ, CPA5, C1QB, MCU, ACSF3, FGD4, RXFP2, PDCD2, FBXO9, PBLD, PRRC1, KRTAP13-4, SOAT1, CHPF2, SCYL2, CCL4L2, CDH13, ASPN,
GORASP1, TCIM, OR13C8, POLR2F, KRTCAP3, RPL15, GNB5, MAP9, NALF1, COX7C, RNF13, SLC43A3, PLEKHO1, KLK15, ARHGAP9, ARMH4, TMEM94, NOX1, SAPCD1, OR2G3, TBC1D17, KBTBD2, FAM110B, TMCO5A, NPRL3,
TAS2R16, GJD3, ALG8, WDR26, OMG, GAPT, P2RY12, CKAP2, FCRL3, DCPH1, CD4, RPAP2, SLC23A1, LMBRD1, GBP2, ZNF142, TBCE, ZIC1, IRAK3, DSG4, GZMB, MYO1A, TIMD4, LMNTD1, IGSF6,
KIFAP3, TRAT1, TXNL1, TRIM64, USP3, MRNIP, KIF2C, SEC14L5, KLF8, IFIT1B, H2BC4, MMP24, GTF3C3, STC1, CYP2C19, LRRC52, RGS7BP, PHLPP2, KRT27, PTPRU, CD1B, RPL36AL, SLC16A7, TTF2, RFC4,
MEGF8, SLC25A38, GSTA1, DHX37, CCDC80, CHST11, ATG7, BAG2, ALOX5AP, CREB5, NSA2, HEPN1, FAM90A10, FAM90A19, MORF4L2, DSCC1, NYAP2, ZSCAN20, FAM185A, AMY2A, DBR1, ARHGEF28, AKAP4, IMPG2, IGFBP2,
CCN5, OR10A5, NOCT, RGS1, PCDHB9, TTC8, VPS26A, TMEM106A, NR1I3, ZBTB1, GASK1B, LDLR, OR14L1, B3GNT6, PLAAT4, HSFY2, TXLNB, OR52N1, TBC1D14, MYCBP2, MVK, SLITRK2, TMEM63C, ASB11, SERPINB4,
ATG5, TMPRSS11E, PPP1R10, TSR1, ZMYM3, CD48, SLC22A4, CCND2, DPP10, ERCC6L2, TMEM254, SLCO1B3-SLCO1B7, METTL1, SCHIP1, CCDC47, MAGEC3, POLR1A, CCDC39, EQTN, CARD16, ZIC3, CCL14, CCDC14, METTL16, ZNF395,
CCSER1, AKR1C2, ZBED2, STK17B, NR2F2, FGFBP1, HMGCLL1, ITGA1, TDRD12, PELO, KIF5C, M6PR, C1GALT1, SEPTIN3, UGT2A3, IFNB1, OOSP1, PVRIG, MAP4K4, TAS2R30, TYRP1, OR6F1, DSC3, TRAK2, NAALAD2,
ZNF714, DIDO1, ERI1, SART3, GLIS3, SCYGR10, KLC4, NUDC, HIVEP2, KRTAP23-1, TXK, WDR72, ZNF16, CFAP36, ARPC4-TTLL3, SLC44A5, SMC5, GNG8, H2BC18, CENPI, TAS2R50, HERC6, USP17L22, USP17L23, USP17L20,
USP17L24, USP17L15, DEFB107A, DEPP1, LRRC70, PREX2, GCG, AGA-DT, ZSCAN26, AHSG, GABRA3, ZNF304, PDE6A, SSC5D, ZNF211, OR10H2, IGFBP5, GARIN1B, SIRT2, OR9I1, RAD18, PRKAB1, PCDHB4, ZNF578, TM4SF19,
BPIFC, OR2T35, SLC10A5, VGLL1, SLC13A4, SARM1, TMX3, CHRNB2, CCDC102B, NDUFAF2, UBR2, BOD1, MYPN, ABCF2, H2BC6, CLVS2, MPIG6B, WDTC1, STAT4, SPAG17, ZNF678, MPG, IFNE, TGFBR2, CEACAM6,
PRRC2C, IPO13, LIPM, MIOX, PRSS58, SDF2, SUPT6H, HSPB8, CELA2B, IL18RAP, SPCS3, LZTFL1, SOX3, FAM151B, MRPL48, CEP55, PITX2, SP140, MTFR1, KRTAP3-2, ASB14, SLC36A1, CCL5, PRAMEF12, USP17L4,
ZIK1, SERPINB3, LRIG2, ZUP1, ORMDL3, CTLA4, KRTAP21-2, RFT1, SRRM1, SPRR2D, ACKR5, OR5M3, FCAR, GRAP2, KRT18, BUD13, DSPP, RCAN2, ZNF727, TCEAL6, FAM241B, CPNE2, SCN1A, LDLRAD1, CMPK1,
OR2W1, OR51M1, KDM3A, LHX5, ATP1B4, HMGN4, IFNA5, VAT1, DCTN4, COX19, HAS2, CXCL17, IGLL5, RAB40AL, COPS7A, RTP1, PRSS41, ATP6AP1, TMPRSS5, TMEM100, LAMTOR4, MUC7, SERPINA2, HOXB6, TBCC,
H1-4, CADPS2, TTC23L, DDR2, CCL16, PHOSPHO2, KLHL23, CFAP210, ZFPM2, IL31RA, CA10, MMP10, S100A1, ZNF71, FAM216B, ABHD10, RBL1, PLAU, KLHL22, UTP4, UBQLN2, EXOC1L, TMEM63A, MYG1, MYOC,
POU1F1, CNOT6, TAS2R43, CDH10, CASP12, FAM177B, SLC35F3, NDST4, TTLL4, ADH1C, PIGN, RELCH, PKN2, ST7L, FSTL5, HES7, ZNF549, HORMAD2, NBR1, BRCA1, GSTA4, PARD3, OR2W3, PSMA8, GATA1,
SLC30A6, SCNN1D, VIT, RAB40A, TNFAIP6, TRIM77, BBX, OR5W2, TIGIT, TGM5, TAS2R4, ERICH6B, PITRM1, PYROXD2, ADCK2, CSN1S1, CCL21, CRCT1, ARL6IP5, LY9, SELENOW, RNF19A, KLRC4, ZNF615, EIF4E2,
OR4D1, OR2M3, OXNAD1, SLC17A3, VDAC3, ZMAT1, DMAC2, SHROOM3, HEPH, CRACR2A, TSPAN11, HECA, DEFA1B, DEFA3, DEFA1, NR3C1, UBR3, KRTAP22-1, FCSK, LIPC, ADCY10, DKK2, ATG16L1, DGAT2L6, PPP1R2C,
ZBTB40, ADH7, TMT1A, ARL13A, KCNK3, PIWIL3, PCDHB13, PLPPR2, UBAP1L, ADAMTS13, SYNRG, SLC38A1, PIK3C2G, TRIM23, CGN, METTL14, PLEKHO2, IFI6, PEX11B, SCN10A, EMB, ZCCHC9, OR1L4, LILRA5, OR52N2,
CD1D, DEFB116, STATH, TMEM69, GPBP1L1, SPMAP2L, NEK10, ZBED8, TMPO, WDR44, CDYL, OR11H1, OR11H12, CNPY1, SETDB1, CFAP206, OR8H1, KLRC3, DEFA4, DYNC2LI1, CRIPT, PCDHGA10, TECTA, NMT1, KDM4C,
CYP2C9, IL1A, CD5L, TRIM51G, MAN2A1, LIN37, MGP, OR13C4, TMEM191C, CAVIN4, LIPN, SNRNP70, CSNK1A1L, GHITM, SLC4A1, OR51E2, OR51C1, TAS2R38, CRYGS, OXA1L, NT5DC4, SCOC, EXOC3L2, INPPL1, GRAP,
ASPG, CHCHD5, DYRK1A, CCL2, DYNC1LI2, LRRC28, PHC1, MNAT1, ESR2, SLC6A13, MYH4, KRT10, HSPA9, EGR3, IFNAR1, OR56B2, RBM46, TRDN, PRKCH, ALDH3A2, CCDC83, AP1G1, LPGAT1, LRIF1, NFKBIZ,
PCDHB14, TRIM5, UQCRH, ADH1A, SMARCD1, ANTXRL, TEK, NVL, ADPRH, CDC42EP3, MORN4, MBOAT4, TRIP10, L3MBTL3, VWC2L, H1-6, SCYGR6, SIPA1, ADORA1, GGA2, FASTKD1, PAICS, SEMG1, MT1H, UBE2D1,
TRAF3IP3, SERPINA6, IVNS1ABP, LINC02560, SYT12, ASB5, KRT12, UNC50, COA5, UGT1A10, SWSAP1, TMEM8B, SMG7, OR2T12, SKIC8, FGF19, R3HCC1, ZNF735, NLGN4Y, ANKUB1, NPPA, SEM1, IAPP, ZFYVE9, KLHL8,
GALNT12, AGPAT1, INSL4, RGS22, MIPEP, MAB21L2, KCNV2, AP1AR, TRIM39, MAP4K5, OR5J2, LAMTOR3, SESN3, ZCCHC18, CLDN5, SLPI, LMCD1, GREM2, EI24, MUSK, SSU72L6, ST3GAL6, GYS2, UFL1, SRSF11,
LRRC40, AADACL3, LCE6A, EPB41L1, FPR2, FBN2, POU6F2, PMP2, PAGR1, CCDC30, ADGRG7, MYH7B, ALMS1, CCDC175, LGALS13, NSG1, HSFX3, MIGA2, CFHR3, FAM186B, PRR23D2, TMEM169, PPIP5K2, THAP11, GIN1,
CASQ1, OR1D5, CRNKL1, GDPD1, KRTAP19-4, PROC, GTF2H4, NXPE2, COL17A1, PLRG1, FAM237A, RBL2, CCR7, MRPL19, C1S, SMARCAL1, DNAJB14, WFDC8, CPXCR1, SUMO4, SLC17A2, TRIM51, MOSMO, COL25A1, CMTM1,
MAGEB18, ALKBH4, CLEC4F, OLFML3, OR8S1, SLC25A18, ARK2C, STX19, HERPUD2, DNAJC3, RBM15, TLDC2, PARVB, HDLBP, BMS1, ATP4A, SLC9A1, ZNF431, DDX41, ALDH3B2, NPR1, MRGBP, CRYBB2, NENF, F13B,
SH3YL1, LYPD1, TSPYL6, SEPSECS, IFI35, PICK1, DIMT1, IPO11, ZFYVE1, OAS3, OR4N2, FCRLA, HOOK2, IL12RB2, BCL2L2, IFNL3, IFI27, DNAJC12, SP5, JAM3, AVPR2, SLC25A12, RPUSD4, SIRAL1, DMAP1,
ZNF705A, VPS4B, ACTR3, MARCO, OR52K1, FOXN2, CTBP2, CHAC2, PHF6, CFHR1, GFAP, ABCC1, ZNF93, CP, SERPINI2, SLC25A41, GP5, RANBP3L, OR1S1, PRH1, TAS2R14, NECTIN4, SERF1A, SERF1B, KLK5,
RHOT1, NDUFB3, OR2J1, PRB4, BTBD8, MAGEB4, ERLIN2, NPIPB8, OBI1, PTRH2, PLEKHG7, TBC1D19, MS4A15, DNAJB7, MAK16, CNTNAP2, STAT2, DDX3Y, SLC34A1, OR2F2, ADGRG5, SLC2A11, MTNR1B, ZMYM4, IL22,
ZBTB10, TNPO1, PLN, IFT20, LPL, ATF6, PCDHB12, GALK2, TBC1D4, HMMR, NUDCD2, PCDHA4, TLR10, LIPH, AMN1, IFI16, TCP11L2, APIP, SLC25A53, PIK3CA, SLC25A21, B3GNT3, SARS1, FKBP1C, EAPP,
LIPT1, TSGA10, MACC1, CMC4, INKA2, OR4K15, FOLR2, PRDX1, PLCL1, CASP9, LPCAT2, MFGE8, RNF215, BAX, SLC5A5, KLHL38, LIPI, GFRAL, OR5D16, IFNL1, METTL5, TEX50, TAFA2, HCLS1, WDR36,
LRRK2, TMEM176B, KNL1, OR5D14, SLITRK5, CYRIB, UTP6, OR10G9, FBXO16, THYN1, XIRP2, MGST1, MC4R, NLRP7, CIROP, OR11H2, THAP9, ABHD14A-ACY1, TMSB10, ERAP2, SLC39A12, USP20, PSG9, REELD1, APOBEC4,
PCK1, VPREB1, NDUFAF7, FBXO40, OR2M5, TULP2, CFAP97D1, PLCB1, OR51A7, CXXC5, RAD51, SCO1, FRG2C, GPBAR1, SUPV3L1, UMPS, AGL, GNRHR, TMEM265, IRGM, SLC19A1, SKAP2, OR52N5, NQO2, DEFB108B,
ADAM22, EGFL8, KRTAP3-1, CFAP44, RLF, ZNF292, TPH2, SCAF8

Link: https://ncbi.nlm.nih.gov/gene/2627
